Organism: Homo sapiens
Source: Harmonizome
curated annotations of genes with molecular functions

MVD (diphosphomevalonate decarboxylase activity; Catalysis of the reaction: (R)-5-diphosphomevalonate + ATP = ADP + CO(2) + H(+) + isopentenyl diphosphate + phosphate. (Gene Ontology, GO_0004163))
EFNA5, FRS2, GRB2, PIK3R1, PLCG1, SHC1 (neurotrophin TRK receptor binding; Interacting selectively and non-covalently with a neurotrophin TRK receptor. (Gene Ontology, GO_0005167))
CHAC1, CHAC2, GGCT (gamma-glutamylcyclotransferase activity; Catalysis of the reaction: (5-L-glutamyl)-L-amino acid = 5-oxoproline + L-amino acid. (Gene Ontology, GO_0003839))
GYS1, GYS2 (glycogen synthase activity, transferring glucose-1-phosphate; Catalysis of the reaction: UDP-glucose + (1,4)-alpha-D-glucosyl(n) = UMP + (1,4)-alpha-D-glucosyl(n)-glucose-1-phosphate. (Gene Ontology, GO_0061547))
GAL3ST3, GAL3ST4 (proteoglycan sulfotransferase activity; Catalysis of the reaction: 3'-phosphoadenosine 5'-phosphosulfate + proteoglycan = adenosine 3',5'-bisphosphate + proteoglycan sulfate. A proteoglycan is a glycoprotein whose carbohydrate units are glycosaminoglycans. (Gene Ontology, GO_0050698))
PADI1, PADI2, PADI3, PADI4, PADI6 (protein-arginine deiminase activity; Catalysis of the reaction: protein L-arginine + H2O = protein L-citrulline + NH3. (Gene Ontology, GO_0004668))
DERA (deoxyribose-phosphate aldolase activity; Catalysis of the reaction: 2-deoxy-D-ribose 5-phosphate = D-glyceraldehyde 3-phosphate + acetaldehyde. (Gene Ontology, GO_0004139))
RAMP1 (calcitonin gene-related peptide binding)
NAGS (acetyl-CoA:L-glutamate N-acetyltransferase activity; Catalysis of the reaction: L-glutamate + acetyl-CoA = N-acetyl-L-glutamate + CoA + H(+). (Gene Ontology, GO_0004042))
TSLP (interleukin-7 receptor binding; Interacting selectively and non-covalently with the interleukin-7 receptor. (Gene Ontology, GO_0005139))
NPR1, NPR2, NPR3 (natriuretic peptide receptor activity; Combining with a natriuretic peptide and transmitting the signal to initiate a change in cell activity. (Gene Ontology, GO_0016941))
SLC2A4 (glucose uniporter activity)
GRK2, RALA (Edg-2 lysophosphatidic acid receptor binding; Interacting selectively and non-covalently with an Edg-2 lysophosphatidic acid receptor. (Gene Ontology, GO_0031755))
MTHFD1, MTHFD2, MTHFD2L (methenyltetrahydrofolate cyclohydrolase activity; Catalysis of the reaction: 5,10-methenyltetrahydrofolate + H2O = 10-formyltetrahydrofolate. (Gene Ontology, GO_0004477))
RPIA (ribose-5-phosphate isomerase activity; Catalysis of the reaction: D-ribose 5-phosphate = D-ribulose 5-phosphate. (Gene Ontology, GO_0004751))
MOGS (Glc3Man9GlcNAc2 oligosaccharide glucosidase activity; Catalysis of the exohydrolysis of the non-reducing terminal glucose residue in the mannosyl-oligosaccharide Glc(3)Man(9)GlcNAc(2). (Gene Ontology, GO_0004573))
ASRGL1, BACE1 (beta-aspartyl-peptidase activity; Catalysis of the cleavage of a beta-linked aspartic residue from the N-terminus of a polypeptide. (Gene Ontology, GO_0008798))
GGT1, GGT2P, GGT3P, GGT5, GGT7 (glutathione hydrolase activity; Catalysis of the reaction: glutathione + H2O = L-cysteinylglycine + L-glutamate. (Gene Ontology, GO_0036374))
SLC45A1, SLC45A2, SLC45A3, SLC45A4 (sucrose:monoatomic cation symporter activity)
SLC38A1, SLC38A2, SLC38A4, SLC38A7 (alanine:sodium symporter activity)
SAMHD1 (triphosphoric monoester hydrolase activity; Catalysis of the hydrolysis of a triphosphoester to give a triphosphate group and a free hydroxyl group. (Gene Ontology, GO_0016793))
DFFA, RNH1 (nuclease inhibitor activity)
MPST (3-mercaptopyruvate sulfurtransferase activity; Catalysis of the reaction: 3-mercaptopyruvate + cyanide = pyruvate + thiocyanate. (Gene Ontology, GO_0016784))
MSRB1, MSRB2, MSRB3 (peptide-methionine (R)-S-oxide reductase activity; Catalysis of the reaction: peptide-L-methionine + H(2)O + thioredoxin disulfide = peptide-L-methionine (R)-S-oxide + thioredoxin. Can act on oxidized methionine in peptide linkage with specificity for the R enantiomer. Thioredoxin disulfide is the oxidized form of thioredoxin. (Gene Ontology, GO_0033743))
SULT1A1, SULT1E1, SULT2A1, SULT2B1 (steroid sulfotransferase activity; Catalysis of the reaction: 3'-phosphoadenosine 5'-phosphosulfate + a phenolic steroid = adenosine 3',5'-bisphosphate + steroid O-sulfate. (Gene Ontology, GO_0050294))
PARP6, TIPARP (NAD+- protein-cysteine ADP-ribosyltransferase activity)
CPT1A, CPT1B, CPT1C, CPT2, LRAT (O-palmitoyltransferase activity; Catalysis of the transfer of a palmitoyl group to an oxygen atom on the acceptor molecule. (Gene Ontology, GO_0016416))
CHI3L1, CHI3L2, CHIA, CHIT1, CTBS, OVGP1 (chitinase activity; Catalysis of the hydrolysis of (1->4)-beta linkages of N-acetyl-D-glucosamine (GlcNAc) polymers of chitin and chitodextrins. (Gene Ontology, GO_0004568))
MAT1A, MAT2A (methionine adenosyltransferase activity; Catalysis of the reaction: ATP + L-methionine + H2O = phosphate + diphosphate + S-adenosyl-L-methionine. (Gene Ontology, GO_0004478))
GLS, GLS2, NADSYN1 (glutaminase activity; Catalysis of the reaction: L-glutamine + H2O = L-glutamate + NH3. (Gene Ontology, GO_0004359))

Collection: GO Molecular Function Annotations 2023
